# IRAK2 (interleukin 1 receptor associated kinase 2)

Organism: Homo sapiens
Source: KEA3, mentha library
Content: binding partners from mentha

Interacting proteins (39):
- ARAF (A-Raf proto-oncogene, serine/threonine kinase)
- BAG3 (BAG cochaperone 3)
- CCDC47 (coiled-coil domain containing 47)
- CDC37 (cell division cycle 37, HSP90 cochaperone)
- COQ8A (coenzyme Q8A)
- FASTKD5 (FASTK mitochondrial RNA regulator 5)
- HSP90AA1 (heat shock protein 90 alpha family class A member 1)
- HSP90AB1 (heat shock protein 90 alpha family class B member 1)
- IL1R1 (interleukin 1 receptor type 1)
- IQCB1 (IQ motif containing B1)
- IQSEC1 (IQ motif and Sec7 domain ArfGEF 1)
- IRAK1 (interleukin 1 receptor associated kinase 1)
- IRAK2 (interleukin 1 receptor associated kinase 2)
- IRAK3 (interleukin 1 receptor associated kinase 3)
- IRAK4 (interleukin 1 receptor associated kinase 4)
- MME (membrane metalloendopeptidase)
- MYD88 (MYD88 innate immune signal transduction adaptor)
- N4BP2L2 (NEDD4 binding protein 2 like 2)
- PELI1 (pellino E3 ubiquitin protein ligase 1)
- PELI2 (pellino E3 ubiquitin protein ligase family member 2)
- PELI3 (pellino E3 ubiquitin protein ligase family member 3)
- PSEN1 (presenilin 1)
- RBBP4 (RB binding protein 4, chromatin remodeling factor)
- SARM1 (sterile alpha and TIR motif containing 1)
- SESTD1 (SEC14 and spectrin domain containing 1)
- SNRNP200 (small nuclear ribonucleoprotein U5 subunit 200)
- STT3A (STT3 oligosaccharyltransferase complex catalytic subunit A)
- TARDBP (TAR DNA binding protein)
- TIRAP (TIR domain containing adaptor protein)
- TLR3 (toll like receptor 3)
- TNFAIP3 (TNF alpha induced protein 3)
- TNFSF9 (TNF superfamily member 9)
- TOLLIP (toll interacting protein)
- TRAF6 (TNF receptor associated factor 6)
- TUBA4A (tubulin alpha 4a)
- YTHDF1 (YTH N6-methyladenosine RNA binding protein F1)
- YTHDF2 (YTH N6-methyladenosine RNA binding protein F2)
- ZC3H12A (zinc finger CCCH-type containing 12A)
- ZC3H12C (zinc finger CCCH-type containing 12C)
